Organism: Gallus gallus
Source: miEAA, miRBase Seed family mature

microRNAs (1):
gga-miR-302c-5p

microRNA set: UUAACAU
